PMC9852698-mmc6.xlsx-ATF6 Mizuno-Gene Symbol ATF6
Homo sapiens, Enrichr library Rummagene transcription factors

Study: PMC9852698
Set type: gene sets mined from supplementary tables of open-access papers
Resource: https://rummagene.com/

Genes (75):
- SLC26A6 (solute carrier family 26 member 6)
- RABAC1 (Rab acceptor 1)
- ARFGAP3 (ARF GTPase activating protein 3)
- SDF2L1 (stromal cell derived factor 2 like 1)
- EIF2AK3 (eukaryotic translation initiation factor 2 alpha kinase 3)
- SURF4 (surfeit 4)
- SMARCB1 (SWI/SNF related BAF chromatin remodeling complex subunit B1)
- CALR (calreticulin)
- FKBP14 (FKBP prolyl isomerase 14)
- YIF1A (Yip1 interacting factor homolog A, membrane trafficking protein)
- PIGA (phosphatidylinositol glycan anchor biosynthesis class A)
- RPN1 (ribophorin I)
- NUCB2 (nucleobindin 2)
- SEC31A (SEC31 homolog A, COPII component)
- CREB3 (cAMP responsive element binding protein 3)
- PDIA3 (protein disulfide isomerase family A member 3)
- CDK2AP2 (cyclin dependent kinase 2 associated protein 2)
- HERPUD1 (homocysteine inducible ER protein with ubiquitin like domain 1)
- STOX2 (storkhead box 2)
- MVD (mevalonate diphosphate decarboxylase)
- ALG12 (ALG12 alpha-1,6-mannosyltransferase)
- EDEM1 (ER degradation enhancing alpha-mannosidase like protein 1)
- SEC24D (SEC24 homolog D, COPII component)
- USO1 (USO1 vesicle transport factor)
- HMOX1 (heme oxygenase 1)
- HSP90B1 (heat shock protein 90 beta family member 1)
- ATF6 (activating transcription factor 6)
- TMEM50B (transmembrane protein 50B)
- CRELD2 (CRELD disulfide isomerase 2)
- PPIB (peptidylprolyl isomerase B)
- ATP2A2 (ATPase sarcoplasmic/endoplasmic reticulum Ca2+ transporting 2)
- PER1 (period circadian regulator 1)
- SLC39A14 (solute carrier family 39 member 14)
- SEC63 (SEC63 protein translocation regulator)
- GCC1 (GRIP and coiled-coil domain containing 1)
- MANF (mesencephalic astrocyte derived neurotrophic factor)
- MIS12 (MIS12 kinetochore complex component)
- GMDS (GDP-mannose 4,6-dehydratase)
- SLC2A6 (solute carrier family 2 member 6)
- IBTK (inhibitor of Bruton tyrosine kinase)
- PDIA6 (protein disulfide isomerase family A member 6)
- RRBP1 (ribosome binding protein 1)
- ARF4 (ARF GTPase 4)
- TXNDC11 (thioredoxin domain containing 11)
- RABEPK (Rab9 effector protein with kelch motifs)
- PDXK (pyridoxal kinase)
- DERL3 (derlin 3)
- UGDH (UDP-glucose 6-dehydrogenase)
- SEC11C (SEC11 homolog C, signal peptidase complex subunit)
- HSPA5 (heat shock protein family A (Hsp70) member 5)
- FKBP2 (FKBP prolyl isomerase 2)
- GOLGA3 (golgin A3)
- KDELR3 (KDEL endoplasmic reticulum protein retention receptor 3)
- GOLGB1 (golgin B1)
- CNNM2 (cyclin and CBS domain divalent metal cation transport mediator 2)
- HSP90B2P (heat shock protein 90 beta family member 2, pseudogene)
- PDIA4 (protein disulfide isomerase family A member 4)
- WFS1 (wolframin ER transmembrane glycoprotein)
- DERL1 (derlin 1)
- EXOG (exo/endonuclease G)
- ERP44 (endoplasmic reticulum protein 44)
- RCN3 (reticulocalbin 3)
- SYVN1 (synoviolin 1)
- ERP29 (endoplasmic reticulum protein 29)
- DAPP1 (dual adaptor of phosphotyrosine and 3-phosphoinositides 1)
- RBM10 (RNA binding motif protein 10)
- FKBP7 (FKBP prolyl isomerase 7)
- SSR3 (signal sequence receptor subunit 3)
- DNAJB9 (DnaJ heat shock protein family (Hsp40) member B9)
- DNAJC10 (DnaJ heat shock protein family (Hsp40) member C10)
- ZMYND19 (zinc finger MYND-type containing 19)
- NANS (N-acetylneuraminate synthase)
- DDOST (dolichyl-diphosphooligosaccharide--protein glycosyltransferase non-catalytic subunit)
- DNAJB11 (DnaJ heat shock protein family (Hsp40) member B11)
- HYOU1 (hypoxia up-regulated 1)
